dGDP catabolic process
Homo sapiens, Gene Ontology annotations

The chemical reactions and pathways resulting in the breakdown of dGDP, deoxyguanosine diphosphate, (2'-deoxyguanosine 5'-diphosphate).

Identifier: GO:0046067
Synonyms: dGDP breakdown; dGDP catabolism; dGDP degradation
Parent terms: is a purine deoxyribonucleotide catabolic process; is a purine deoxyribonucleoside diphosphate catabolic process; is a deoxyribonucleoside diphosphate catabolic process; is a dGDP metabolic process
Aspect: biological process
Evidence codes: IDA direct assay

Genes annotated directly (1):
- NUDT18 (nudix hydrolase 18): involved in, IDA PMID:22556419
